Organism: Xenopus tropicalis
Source: Alliance of Genome Resources disease annotations
Evidence codes: IEA electronic annotation

Associated genes (1):
- fbln5 (fibulin 5): implicated via orthology, IEA based on FBLN5 (Hsa)

Disease: autosomal dominant cutis laxa 2
An autosomal dominant cutis laxa that has material basis in heterozygous mutation in the FBLN5 gene on chromosome 14q32.
Identifier: DOID:0070136
Synonyms: ADCL2
Parent terms: is a autosomal dominant cutis laxa
